Organism: Homo sapiens
Source: Harmonizome dataset Klijn et al., Nat. Biotechnol., 2015 Cell Line Gene Expression Profiles
Set type: cell line
Association: gene-cell line associations by differential expression of gene across cell lines
Measurement: gene expression by RNA-seq

High expression (609):
WDR82, NUAK1, MSX1, TNNC1, STX18, RIPK2, TCEAL9, COQ2, SPACA6, HIGD1A, LOC389906, PITPNM1, SHROOM3, VPS54, PLS3, KCP, NR2F2, BCL9, LRRC41, PWWP2A, RTKN2, EWSR1, WDR91, DOT1L, ASRGL1,
PDXK, PDHB, PLBD1, FZD5, TMEM160, AKAP19, SMAD7, ISYNA1, DAPK1, CCNJL, NAA40, MYH10, RBMS1, WLS, KCNQ4, IPO4, PRODH, CA5BP1, APBA1, LOC100506257, PTAR1, FGF18, TPM1, GRIN3B, SNX14,
VPS9D1-AS1, XXYLT1, COBLL1, TWSG1, WWC2, PLXND1, RAB34, CGNL1, TPD52L1, SPRY1, TCF7L1, ZFTA, POU5F1, MGAT3, AMD1, DDX3X, LIN54, DHDDS, HS6ST1, GYG2, ITM2B, HAPLN3, RIC8B, PLEKHG4B, PTCH2,
NEURL1, TKT, HSPA12B, ECHDC2, CDK16, GYS1, KCNC4, VLDLR, GLYCTK, RNF207, LRP6, KCTD6, NTN4, COL2A1, NAA10, ITM2C, TLN2, CASKIN2, USP9X, MIR1914, PNPT1, DGCR6, GDF1, JAG1, UBE2D2,
PKN3, NUDT15, MIR647, NBN, FABP3, ATL2, SYNCRIP, PUDP, LOC100506472, ANKS3, NPHP3, CHD3, PRXL2B, PDS5A, ANKRD52, LINC00641, SLIT2, FOXC1, WTIP, DDX39B, ATAD3B, TWF2, KPNA2, PLXNB1, CERS1,
C1orf174, ATP6V0A2, MAP3K1, ATP6V1G2-DDX39B, AMH, DAG1, LY6G5B, WARS2, RHBDD3, TROAP, ADCY6, TELO2, SETD1B, CTDSPL, N4BP2, SEPTIN11, BUB1B, TXNDC12, HDDC2, GXYLT1, PFAS, SRRT, GLIS3, PIK3R1, NR3C2,
FZD4, FBF1, KIAA0753, ZNF69, FAM20A, CDR2L, MIR4321, AKAP5, INE2, NFRKB, UBA1, ANXA11, CEP78, MAP4K5, LGR4, SLC60A2, BAIAP2L2, COL12A1, PARD6B, LHX4, MECOM, HDAC7, GSTP1, SUCLA2, RAD54L,
TEAD4, MMEL1, FANCA, MED14, PBX4, ZNF276, CA5B, CD320, HNRNPM, CAPN15, AP2A2, TIMCC, POMGNT2, NPFF, SRSF2, CCDC13, ACAA2, ANAPC15, NISCH, HNRNPDL, LAMA5, NPAS1, WNT2B, MDC1, CRPPA,
OSGIN2, VIPR1, TOGARAM2, MINDY2, FANCD2, NAB1, E2F8, CDH24, SMARCA4, ARHGAP23, XRCC3, POC1A, TCTN3, LUC7L, INE1, PLEKHM3, EFR3B, NECTIN2, KDM6A, FBXW5, SCARA3, MBD3, SFXN2, MTMR10, KIFC3,
DGCR8, INPPL1, RRP1, PAQR7, SCARNA17, STOX1, UNKL, PLEKHA7, CCNA2, GOLIM4, SYAP1, DOCK1, FNBP4, SSBP4, ARL4D, SNORD50B, VPS9D1, DECR1, PKD2, ZFP36L2, CCDC150, UTRN, TEDC2, TRIM2, MT1F,
PARD3B, MRS2, PTGER4, MMRN2, POLE, IFRD2, ZRSR2, PRR12, RUNDC3B, MFAP2, TARDBP, LYG1, GSTM3, LOC100130705, SMAD6, RRP1B, MIR3176, ZFX, SMO, DHX37, KIF1C, ZNF771, PRKX, PLEKHG2, ASMTL-AS1,
ZBTB10, PAXX, CTXN1, BTBD3, CAPNS1, PRICKLE1, PLD2, BCAM, AP1S2, RAP1GAP2, CBS, MAMDC4, RTF1, LOC100506458, TRMU, LAMC1, PIF1, LRTOMT, QKI, SRSF4, RNASET2, CENPBD2P, FOXO1, DDX46, TMEM231,
PTPRJ, PTDSS2, NXF1, KCTD1, FOXD2, ABCC4, SNRNP70, VGLL4, KDM5C, PEG10, WASF1, ILF3, MIR3198-2, MTMR2, LSM2, CHST5, RAB36, SNX2, RBM3, CCDC34, CCAR1, SNORD69, TCOF1, TTC28, CHRNA10,
SLC4A11, DOK4, EGFL8, PLEKHG3, PPIC, DGCR11, ATXN10, MCM9, RIPOR3, GINS1, HNRNPL, MYL9, LOC642846, GTF3C6, TENT5A, ADSL, RGS5, PNKP, M1AP, NETO2, CERT1, NUCLEOLIN, MIR4701, ZHX2, FCGBP,
MAP3K8, IQGAP2, VARS1, SNORD29, RBM25, BFSP1, MACROD2, LCAT, CDCA7, ATAD3A, CCDC102A, CNN2, PTBP1, NKTR, TUBGCP6, CHTF18, LOC100129550, GNAI1, OXA1L, CNN1, FBXL19, ZNF580, ADCK1, KLHDC9, CD99P1,
INPP5A, DNAI4, MYCL, TPM2, ZBTB24, ORC1, SEPTIN2, IVNS1ABP, CBX5, ITGAV, BMP4, ZNF358, PPM1B, CCAR2, VCAN, AGAP6, XPA, HAP1, TMEM200B, INAVA, MYLK, GTPBP3, CEP162, SS18, SNORD88B,
LINC00999, QTRT1, EIF1AX, SRRM2, MALT1, MIR637, PAX8, CROCC, GLI1, COL18A1, HOXA3, PGP, MYBBP1A, C1orf159, FLOT2, XRCC1, PIERCE1, GLA, RBBP7, PPAN, MOV10, SCUBE3, MYOM1, ZGLP1, SEMA3F-AS1,
REX1BD, ATAT1, ZNF579, ZBTB44, ABLIM1, MAP3K14, POLR2E, CEP135, P3H1, SNAPC4, ADM5, STING1, ASMTL, TIMM13, AMIGO3, CDAN1, LOC100288637, MSH4, RIMKLB, CNKSR3, DNAAF5, NFATC2IP, AMER1, LIG1, SRSF1,
ARHGAP24, HYCC2, LHX4-AS1, GNB3, NASP, WDR18, SLC13A4, MDK, ZNF449, HAUS8, IGF2BP2, NUP160, NOS3, CORO6, MFHAS1, SPRY2, CFAP119, ARNT2, MRTFA, EIF5B, TES, EIF3C, NHS, MYLK-AS1, NEK3,
IFT54, OBSL1, ZFAND5, NPHP3-ACAD11, NFKBIE, HCFC1, PTOV1, ANKRD33B, ZIC2, UBQLN2, MIR636, CLN6, ACIN1, ACKR2, PBX2, NPR1, VCL, ULK2, IER5L, ZNF414, NXN, SYNGR2, TGFBR3, MIR4691, KANSL1-AS1,
MFAP3L, GEMIN4, LINC01963, PHKG2, TAGLN, ASPM, LIMS2, CALD1, ZNF649, CYP1A1, MYORG, AGER, DDAH2, FGFR3, HNRNPA0, PNN, ATRIP, GLT8D1, LATS2, COPS4, INPP5E, ATN1, CCNF, NAA25, ZBTB47,
RBPMS, SEC22C, NAA16, TAF9B, AFG3L1P, IFT22, GPR162, HNRNPH1, KIF22, RCOR2, NACC1, IGF2BP1, CLEC16A, DYM, GPR137C, SF3A2, DIP2A, PPM1M, NUDC, LOC100288152, ARR3, TTC38, LOC100506014, SLC7A7, TEDC1,
NSRP1, ARID3A, DAZAP1, TRIM45, HCCS, RANBP17, GLYR1, CXorf38, PLK1, BMP8A, ATP6V1B1, KIRREL1, TUBD1, LILRB3, NCKAP1, SCRIB, CLUH, PLK4, E2F5, CBY1, CSNK1D, TXLNG, PSMC4, CHAF1A, PRR22,
LDLRAD2, KXD1, HIP1R, VARS2, SNRNP48, ADAM10, CCDC124, LOC391322, PPM1J, MRAS, CCDC50, PTPN23, SNORD14D, PABPN1, VWA7, MICALL1, LRATD2, AUNIP, POLQ, LTV1, COQ10A, SNORD58C, NUP98, ANKRD13C, SLC25A41,
SETD2, SNORA29, LOC100133039, HNRNPD, SH2B1, PANK4, SKI, PLXNB2, HYAL2

Low expression (659):
AGBL2, PDS5B, BTBD8, BTBD10, ZNF815P, HSPA1B, RBM27, NRXN2, POLR2K, CRIPT, EPM2AIP1, PHF20, WBP2, MTLN, LYPLAL1, SLC36A4, BPNT1, SEC61G, BBS9, JAK1, HSPA1A, YIPF4, BCAS3, ZSWIM3, HMGN2P46,
KGD4, TOP1P1, DENND10P1, PPP3CA-DT, H2BC6, LOC100506639, PNPLA8, ACTR6, LINC02693, ALKBH3, TMEM50A, LNP1, MLH1, ZFAS1, LINC00526, COX17, TMEM59, GDAP1, LCK, LINC00921, EIF1B-AS1, TXN, NDUFC2, MAP3K13, TOGARAM1,
OTUB2, PFDN5, LPIN1, LOC145837, STAMBPL1, MLF1, AMZ1, CPNE5, RPEL1, APLN, LOC728323, LOC399815, AMDHD1, RNF32-DT, RPL31, DCTN2, DUSP10, UVRAG, LINC00667, FMN1, TRAF3IP3, RPL23P8, PFDN4, RPS29, H2BC20P,
DYNC1I2, ADIPOR1, RNF181, SLC39A8, SPATA9, TSPOAP1-AS1, ZSCAN12, TMEM101, MIR639, TPRKB, PGBD4, SLC67A1-AS, SMIM30, PFKFB4, MIR4426, UAP1, SNHG28, TCP11L2, SF3B6, LONRF3, SUPT4H1, PPP1R15B, TLR6, TBX21, RPL22,
PDCD10, MYBPC2, MYO15A, TOMM70, SRPRA, C1orf74, INSIG2, LOC100506476, CDCP2, DYNLT3, BOLA2, TUT7, CNBD2, CAMK2B, UMAD1, PHF2, PRRG4, BTG1, SLC67A1, RASD2, SLC30A4, SLC12A6, PIK3CA, SERINC3, CCDC15,
RPL38, TAF1A-AS1, PSD3, GLRX, F8, FAM24B-CUZD1, DHRS7, UBE2W, USP40, SWI5, H2BC15, IFI6, PPP1R2, SCPEP1, SP110, EIF5A2, ZNF687, ATP5F1E, EML6, MPLKIP, UQCRB, MCMDC2, NDUFA12, NT5C, FMO4,
MAX, PTPN7, FMO5, SLMO2-ATP5E, LOC100506674, SUMO3, SLC5A4, RHOBTB3, SNRPE, KCNN3, PCYOX1L, TMEM182, OSER1-DT, SAMD9, PRICKLE2, SYTL3, SRP9, PEX19, LIPA, SULT1A3, PPP3CA, LURAP1L, UBE2L6, LOC100506870, TOLLIP-DT,
RPS10, H4C8, GPR155, BCYRN1, TRIM34, TXNDC9, GALK2, PEX11A, ATP5MK, JUNB, CENPBD1P, ZMPSTE24, ZFR2, AIFM2, TAOK3, PFDN2, CCDC91, PRKCH, CREB5, BHLHE41, TMCO1, EPHA4, ZFYVE1, CALCOCO1, MED10,
RASSF5, COX7A2, ZNF827, KCNAB2, B2M, IFIH1, TNXB, SELENOP, SAXO2, ATP11B, UTP11, NIPAL3, DHFR2, BROX, RNF39, SCRN3, ASB7, LOC554206, HSPA1L, WASHC3, TLE5, PPP1R11, ATP1A3, MIR3917, H2BC21,
MRPL13, RAG1, RTF2, GIN1, RCAN3, ATP5F1EP2, CHCHD5, NOMO3, RPS10-NUDT3, CD274, ZFAND2A, AVL9, ZNF300, NDUFC2-KCTD14, TBC1D32, ADPRM, SNX31, HLA-F, LOC100506985, BTN3A1, OSTF1, CARD19, BTN3A2, SMPDL3A, KLF10,
ETV3, ENTPD3-AS1, PRSS27, FANCF, C9orf152, AAMDC, KCNE2, SLU7, PIGM, MDS2, PPP1R2B, SLC30A3, LINC00910, RBM20, MIR3655, IFI35, SUPT3H, SQOR, GRID2IP, TRIQK, SIRT4, TARS2, H2AC13, BEND3P3, HPCA,
DST, LTAP1, SLC35C1, NDUFS4, EIF1, NSMCE2, RPL26, DCTN1-AS1, SCNM1, TIPARP-AS1, TRIM7, TMEM54, TNFAIP8L2-SCNM1, COMMD3, RPA3, DNAJC14, LOC100506321, NAV1, RPS21, LINC00847, ATXN1, PIPOX, CCDC88B, KASH5, RNY5,
TLR1, ATP6V1A, GPR137B, SUB1, CAMK1D, PRUNE1, MRFAP1L1, UBL5, TSLIG1, MOSPD1, H2AC6, COX6A1, STYK1, TAPT1-AS1, RIOX1, OPRL1, TOMM40L, COX7C, LUZP6, MTPN, REPS2, CHMP1B, NR3C1, CEACAM1, CYCS,
ASAH2B, TBC1D23, PKIB, SEC22A, CCZ1, ANTXR2, ABHD1, FLJ44635, TSPAN31, DDX60L, CHMP5, ELF1, ATP6V1E1, RNASEL, BNIP3L, C1D, SRP14-DT, COXFA4, SLC31A2, HLA-C, PDCD4, RPS27, RHCE, SLC22A20P, LOC642236,
ERICH6, ZBTB42, TNS4, GCGR, DNAJC6, VPS50, ANG, AOX1, TOB2P1, CCDC152, TVP23B, NR1I3, ENG, PMS2P5, FLT3LG, KLHL20, IFT70A, LYSMD2, LOC100507412, LOC100293044, GATM, NDUFB3, NOL3, SQLE, TRIM6-TRIM34,
CREBL2, RRAGD, SLC9A5, YIPF1, DEMA1, ZNF785, TGFA, MIR1204, RPS25, ATF3, DGAT2, RBM34, CFAP68, MAN1A1, TENT5C, RPL34, RALA, GSE1, LOC100506325, TOMM7, MIR4680, H2BC5, CRNKL1, CHURC1, SELENOK,
NIPAL2, GALR2, RORA, MOB1A, HEATR4, CALCOCO2, MICOS13, MRPS21, UBC, MRPS10, C17orf100, HSPA6, RPL37, COA8, MAPRE3, RAB3GAP2, DYSF, MEI1, ASAH1, AZIN1, DISP2, BSDC1, FAM241A, GTPBP10, RASA4CP,
WDR44, LENG1, OAS1, HSD17B6, RNF43, HLA-B, PIGV, ARHGAP26, TAGLN2, ANKRD34A, B3GALT4, WDR31, POT1, TANC2, ACSL4, MFSD1, MOB3C, RAG2, MX2, BTNL9, URB1-DT, MIR632, ARHGAP5-AS1, SMIM14, MINDY1,
FOSB, SLC5A10, CHCHD2, RPS15A, PPME1, TMEM217, GLRX2, UFM1, EAF2, MIR4263, MRPL47, VPS13C, COG5, SYT12, TTC1, PTENP1, COMMD6, SLC44A1, TRAPPC6A, C21orf58, PFDN1, SLX1A-SULT1A3, C14orf93, MIR1244-1, ADGRG1,
CA13, NAGK, NACA2, OS9, CEP41, ZNF506, H2AC15, ASH1L-AS1, OSBPL1A, SLC4A1AP, BMERB1, PIPSL, CAMLG, CBY3, CLMN, RNF114, MIR635, MIR3654, RPL27, SEM1, SYF2, RNASE4, SNHG32, OAS2, HAX1,
CDCA7L, TMEM161B, PVT1, SDCCAG8, SCOC-AS1, ELOC, CRISPLD2, DERL1, DDIT3, HPCAL1, TSNAX-DISC1, PTK2B, LINC00652, FAM174A, MIR611, H2BC8, RPL35A, GCA, MED21, GMFG, ADAMTS6, MRPS22, EXOC1, NECAP1, NDUFB4,
MORN2, NR1D1, ARHGEF10L, CMYA5, FDFT1, TIMMDC1, MIR3614, STK39, RIT1, CREB3L4, ALOXE3, OARD1, EAPP, IFT46, SEC22B, LOC100507395, PTK6, ZNF772, DDX60, CSRNP1, COPS8, LOC646214, RBM48, ATG4A, NUDCD3,
FCF1, DPP7, LOC100288181, SDHC, MCCD1, TOM1, PMS2P4, TRANK1, IRF2, ATP2A3, TSPAN5, ARL9, UHMK1, CERS6, YPEL5, FAM227B, RFESD, SNX16, LOC100147773, RUNX2, METRNL, PPP3R1, GUSBP4, CHRNB1, COX5B,
LEPR, IFI16, INSIG1, COMMD7, PHLDA2, GTF2B, PARVB, TCP11L1, VOPP1, SNAPC5, ITGAX, METTL18, TMTC2, KCNH4, COX6C, RNF41, SNORA23, RPL37A, ZSWIM6, SLIRP-OT1, NAT1, ZBTB20, PDP1, ANXA9, SNHG6,
HHAT, OTUD6B-AS1, RAB6A, CDK14, MGST3, CENPQ, STOM, NFS1, TMEM126B, ITGA2, ZNHIT3, NMD3, TSLIG2, C9orf85, CIRSR, NOSIP, SLC4A9, NUBPL, AK4, RNF32, ASB8, TMEM14A, AMPD1, STK26, LOC554249,
ADAM8, LCP1, RGS9BP, PELO, LOC100289097, DCUN1D1, COA1, MAF1, MTMR14, INO80B, ZFAT, TBC1D22B, SLC9B1, KIAA0825, FSCN2, DNAJC12, CHMP2B, GNA15, INIP, MIR4657, NAPG, RNF24, PLA2G4C, HMOX1, H2BC12,
SNHG8, KIAA1549L, RPS27A, ATP5PD, GOLT1B, C1orf21, USP32, SECTM1, ME1

Gene list: CAL51
